# husk

Organism: Homo sapiens
Source: Harmonizome dataset TISSUES Text-mining Tissue Protein Expression Evidence Scores
Set type: tissue
Association: protein-tissue associations from automated text-mining of biomedical literature
Measurement: association by text-mining

A usually dry or membranous outer covering (as a pod or hull or one composed of bracts) of various seeds and fruits. (BRENDA Tissue and Enzyme Source Ontology, BTO_0000609)

Genes (105):
- BCL2L11 (BCL2 like 11)
- CAGE1 (cancer antigen 1)
- PODN (podocan)
- AGK (acylglycerol kinase)
- TP63 (tumor protein p63)
- DHX9 (DExH-box helicase 9)
- DAND5 (DAN domain BMP antagonist family member 5)
- HYLS1 (HYLS1 centriolar and ciliogenesis associated)
- ARAF (A-Raf proto-oncogene, serine/threonine kinase)
- OPN1LW (opsin 1, long wave sensitive)
- OPN1MW2 (opsin 1, medium wave sensitive 2)
- GLYR1 (glyoxylate reductase 1 homolog)
- OPN1MW (opsin 1, medium wave sensitive)
- GLE1 (GLE1 RNA export mediator)
- KCTD5 (potassium channel tetramerization domain containing 5)
- LRG1 (leucine rich alpha-2-glycoprotein 1)
- MGAM (maltase-glucoamylase)
- C3orf18 (chromosome 3 open reading frame 18)
- CSN1S1 (casein alpha s1)
- ATAD3C (ATPase family AAA domain containing 3C)
- VARS1 (valyl-tRNA synthetase 1)
- DDX6 (DEAD-box helicase 6)
- SLC7A11 (solute carrier family 7 member 11)
- THEM5 (thioesterase superfamily member 5)
- REXO2 (RNA exonuclease 2)
- ALB (albumin)
- CMAS (cytidine monophosphate N-acetylneuraminic acid synthetase)
- MYB (MYB proto-oncogene, transcription factor)
- GLDC (glycine decarboxylase)
- THEM4 (thioesterase superfamily member 4)
- SYNPO (synaptopodin)
- APOB (apolipoprotein B)
- INS (insulin)
- BMP2 (bone morphogenetic protein 2)
- KRTAP1-3 (keratin associated protein 1-3)
- KRTAP1-1 (keratin associated protein 1-1)
- GUSB (glucuronidase beta)
- FABP2 (fatty acid binding protein 2)
- CTBP2 (C-terminal binding protein 2)
- MRC1 (mannose receptor C-type 1)
- MRPL58 (mitochondrial ribosomal protein L58)
- PIGY (phosphatidylinositol glycan anchor biosynthesis class Y)
- CD79A (CD79a molecule)
- PDSS1 (decaprenyl diphosphate synthase subunit 1)
- PAF1 (PAF1 component of Paf1/RNA polymerase II complex)
- MEGF6 (multiple EGF like domains 6)
- MC5R (melanocortin 5 receptor)
- HOPX (HOP homeobox)
- CHMP2A (charged multivesicular body protein 2A)
- ETFA (electron transfer flavoprotein subunit alpha)
- IL31RA (interleukin 31 receptor A)
- SEMA6C (semaphorin 6C)
- PPAN (peter pan homolog)
- CYP7A1 (cytochrome P450 family 7 subfamily A member 1)
- ADH4 (alcohol dehydrogenase 4 (class II), pi polypeptide)
- MANBA (mannosidase beta)
- F2 (coagulation factor II, thrombin)
- LMAN1 (lectin, mannose binding 1)
- CYP4V2 (cytochrome P450 family 4 subfamily V member 2)
- RUNX1T1 (RUNX1 partner transcriptional co-repressor 1)
- EMP1 (epithelial membrane protein 1)
- MC3R (melanocortin 3 receptor)
- RBMS1 (RNA binding motif single stranded interacting protein 1)
- ADH1B (alcohol dehydrogenase 1B (class I), beta polypeptide)
- KLK15 (kallikrein related peptidase 15)
- PARK7 (Parkinsonism associated deglycase)
- MMD (monocyte to macrophage differentiation associated)
- TGFB3 (transforming growth factor beta 3)
- SKAP2 (src kinase associated phosphoprotein 2)
- DEFB1 (defensin beta 1)
- PTGDR (prostaglandin D2 receptor)
- BDKRB2 (bradykinin receptor B2)
- PTTG1 (PTTG1 regulator of sister chromatid separation, securin)
- LEP (leptin)
- COG2 (component of oligomeric golgi complex 2)
- KIR2DL3 (killer cell immunoglobulin like receptor, two Ig domains and long cytoplasmic tail 3)
- EPGN (epithelial mitogen)
- RIPK1 (receptor interacting serine/threonine kinase 1)
- GFER (growth factor, augmenter of liver regeneration)
- PCK2 (phosphoenolpyruvate carboxykinase 2, mitochondrial)
- PCK1 (phosphoenolpyruvate carboxykinase 1)
- TCHH (trichohyalin)
- TRAC (T cell receptor alpha constant)
- KIR2DL1 (killer cell immunoglobulin like receptor, two Ig domains and long cytoplasmic tail 1)
- P2RX1 (purinergic receptor P2X 1)
- GPC3 (glypican 3)
- NLE1 (notchless homolog 1)
- ALLC (allantoicase)
- CISH (cytokine inducible SH2 containing protein)
- SLC25A16 (solute carrier family 25 member 16)
- CHRFAM7A (CHRNA7 (exons 5-10) and FAM7A (exons A-E) fusion)
- HEXA (hexosaminidase subunit alpha)
- XDH (xanthine dehydrogenase)
- NPHS2 (NPHS2 stomatin family member, podocin)
- IVD (isovaleryl-CoA dehydrogenase)
- SLC17A5 (solute carrier family 17 member 5)
- GNAS (GNAS complex locus)
- F10 (coagulation factor X)
- KLKB1 (kallikrein B1)
- EDNRB (endothelin receptor type B)
- MMP12 (matrix metallopeptidase 12)
- LRP5 (LDL receptor related protein 5)
- POR (cytochrome p450 oxidoreductase)
- IDH2 (isocitrate dehydrogenase (NADP(+)) 2)
- TSPO (translocator protein)
